GO term: regulation of glial cell differentiation
Species: Mus musculus
Database: Gene Ontology annotations
Description: Any process that modulates the frequency, rate or extent of glia cell differentiation.
Identifier: GO:0045685
Synonyms: regulation of glia cell differentiation; regulation of neuroglia differentiation
Parent terms: is a regulation of cell differentiation
Regulates: regulates glial cell differentiation
Child terms with annotated genes: regulation of microglia differentiation (1); regulation of Schwann cell differentiation (4); negative regulation of glial cell differentiation (36); positive regulation of glial cell differentiation (59); regulation of astrocyte differentiation (39); regulation of oligodendrocyte differentiation (56)
Aspect: biological process
Evidence codes: IMP mutant phenotype

Genes annotated directly (1):
- Nf1 (neurofibromin 1): acts upstream of or within, IMP (regulates glial cell differentiation) PMID:12904481

Further genes annotated to more specific terms (98):
Actr3, Aspa, Atf5, Bag1, Bin1, Bmp2, Bmp4, Clcf1, Clcn2, Clec16a, Cntn2, Csf1r, Ctnnb1, Cxcr4, Daam2, Dab1, Dag1, Dicer1, Dll3, Dlx1, Dlx2, Drd3, Dusp10, Dusp15, Egr2,
Enpp2, Epha4, F2, Fgfr3, Gpr37l1, Gsx2, Hdac1, Hdac2, Hes1, Hes5, Hmga2, Id2, Id4, Il1b, Il33, Il34, Il6st, Kdm4a, Ldlr, Lif, Lin28a, Lingo1, Mag, Mbd1, Mdk,
Mecp2, Mir219a-1, Mir219a-2, Mir23a, Mtor, Mycn, Myrf, Nkx2-2, Nkx6-1, Nkx6-2, Nog, Notch1, Nr1d1, Nr2e1, Ntf3, Ntrk3, Olig2, Opalin, Pparg, Prmt5, Prpf19, Ptn, Ptpra, Ptprz1, Qki,
Rela, Rheb, Rnf112, Rtn4, Serpine2, Shh, Sirt2, Slc45a3, Sox1, Spint1, Tcf7l2, Tenm4, Tgfb1, Tlr2, Tmem98, Tnfrsf1b, Tnfrsf21, Trem2, Trp73, Ttbk1, Wdr1, Zfp365, Zfp488
